Organism: Homo sapiens
Source: miEAA, miRTarBase mature

microRNAs (1):
hsa-miR-215-5p

microRNA set: CCL3L3
